Ncapg (non-SMC condensin I complex, subunit G)
Mus musculus, TransmiR v3, ChIP-seq

Level 1: binding at a predicted promoter (1):
- mmu-mir-6236
